# PC(18:1(9Z)/20:5(5Z,8Z,11Z,14Z,17Z))

Organism: Homo sapiens
Source: Harmonizome dataset HMDB Metabolites of Enzymes
Set type: metabolite
Association: protein-metabolite associations by manual literature curation
Measurement: association by literature curation

Genes (77):
ABCB4, APOA5, ARFGAP1, ATP10A, ATP10B, ATP10D, ATP11A, ATP11B, ATP11C, ATP8A1, ATP8A2, ATP8B1, ATP8B2, ATP8B3, ATP8B4, ATP9A, BDH1, CEPT1, CHKA, CHPT1, CLC, LCAT, LPCAT1, LPCAT2, LPCAT3,
LRAT, LYPLA1, LYPLA2, MOGAT2, PCTP, PCYT1A, PCYT1B, PEBP1, PEBP4, PEMT, PITPNA, PITPNB, PITPNM1, PITPNM2, PITPNM3, PLA2G10, PLA2G12A, PLA2G12B, PLA2G15, PLA2G1B, PLA2G2A, PLA2G2C, PLA2G2D, PLA2G2E, PLA2G2F,
PLA2G3, PLA2G4A, PLA2G4B, PLA2G4C, PLA2G4D, PLA2G4E, PLA2G4F, PLA2G5, PLA2G6, PLB1, PLCD3, PLD1, PLD2, PLD3, PLD4, PLD6, PLSCR1, PLSCR2, PLSCR3, PLSCR4, PLSCR5, PLTP, PNPLA6, PTDSS1, SCGB1A1,
SGMS1, SGMS2

Link: http://www.hmdb.ca/metabolites/HMDB08116
